# MATH1

Organism: Homo sapiens
Source: Harmonizome dataset MotifMap Predicted Transcription Factor Targets
Set type: transcription factor
Association: target gene-transcription factor associations predicted using known transcription factor binding site motifs
Measurement: association by computational motif search

Genes (199):
ABHD16A, ABRACL, ACAP3, AGPAT2, AHCYL1, APP, ARHGEF11, ARHGEF18, ATF7IP, ATG9A, ATP1A3, ATXN7L2, B4GALT7, BCL6B, BTBD8, C14orf93, C4A, C5orf47, CADM2, CADM3, CAMP, CAPN9, CCDC163, CCNDBP1, CDCA3,
CDK11B, CDK16, CDK5R2, CENPN, CHCHD3, CHTOP, CIAO1, CPEB3, CRTC1, CSF3, CSK, CST6, DBH, DCP1B, DENND2A, DGAT1, DIXDC1, DNAJC22, DNAJC6, DNMT3B, DPP10, DYRK3, ELAPOR1, ELAVL4, ELMO2,
ELOVL1, ERBB3, ESYT1, EVI5L, EVL, FER1L5, FGF4, FOXL1, FOXO3, FOXP1, FXYD3, GADD45G, GAK, GALNT9, GAP43, GNB2, GNG3, GPR162, GRHL3, HIPK4, HMGN2, HOXB1, IDH3G, IQCH, KALRN,
KAT2A, KAT8, KCTD1, KCTD15, KLF13, KLF14, KLHL3, KREMEN2, KU-MEL-3, LHX1, LHX4, LHX9, LINC00693, LINC00853, LINC02078, LMO1, LOC113230, LOC401320, LOC642846, LPCAT4, LRRC7, LRRN1, LZTS2, MAMLD1, MAPKBP1,
MED24, MIR137, MIR196A2, MIR4489, MIR4641, MIR548AI, MPP2, MPRIP, MRPL34, MTMR10, MTR, MTX1, MUSK, MYL1, MYO15B, MYO1G, NPM3, NRK, NRM, NTRK1, NUMA1, NXN, OST4, P2RX3, PHC3,
PHLDB2, PIBF1, PLK5, PMVK, PPEF1, PPP1R14A, PPP1R14D, PPP1R16B, PRKCG, PRMT2IP, PRSS23, PSRC1, RABAC1, RAPGEFL1, RBSG2, RGS3, RHBDF2, RIIAD1, RNH1, RPH3A, RYR1, SBF2-AS1, SCAMP3, SCO2, SDK1,
SEPTIN3, SERF2, SGIP1, SHE, SLC22A11, SLC35B1, SLC44A1, SLCO3A1, SMTN, SNAPC2, SPI1, SPSB4, SRPRA, STAM, STRIP2, SUPT4H1, SYN3, SYNPO, SYT17, SYT8, TACC2, TAMALIN, TARBP2, TBC1D21, TBR1,
TIMP4, TM7SF2, TMCC2, TMIE, TNFRSF25, TNNC2, TPM1, TRAC, TSC2, TSPAN33, TUBB, UBA1, UNC13D, UPK2, VPS37A, VWA5B2, WDR81, WHR1, XIRP2, YIF1A, YTHDF2, ZAP70, ZBTB7C, ZRANB1
